Phenotype: increased tubuloglomerular feedback response
Species: Rattus norvegicus
Database: Rat Genome Database, Mammalian Phenotype annotations
Description: enhancement of the blood flow control mechanism that is operated in the juxtaglomerular apparatus of the kidney and involved in renal autoregulation by limiting changes in the glomerular filtration rate. TGF responds to changes in the concentration of NaCl in the tubular fluid at the level of the macula densa
Identifier: MP:0031404
Synonyms: enhanced TGF response; enhanced tubuloglomerular feedback response; improved TGF response; improved tubuloglomerular feedback response; increased TGF response
Parent terms: is a abnormal tubuloglomerular feedback response

Genes whose perturbation gives this phenotype (1):
- Ets1 (ETS proto-oncogene 1, transcription factor): PMID:31932071
